antioxidant activity
Gallus gallus, Gene Ontology annotations

Inhibition of the reactions brought about by dioxygen (O2) or peroxides. Usually the antioxidant is effective because it can itself be more easily oxidized than the substance protected. The term is often applied to components that can trap free radicals, thereby breaking the chain reaction that normally leads to extensive biological damage.

Identifier: GO:0016209
Parent terms: is a molecular_function
Child terms with annotated genes: glutathione-disulfide reductase (NADPH) activity (2); peroxidase activity (32); superoxide dismutase activity (6); thioredoxin-disulfide reductase (NADPH) activity (5); sulfiredoxin activity (2); glutathione dehydrogenase (ascorbate) activity (1)
Aspect: molecular function
Evidence codes: IBA biological aspect of ancestor; IEA electronic annotation; ISS sequence or structural similarity

Genes annotated directly (2):
- PRXL2A (peroxiredoxin like 2A): enables, IBA
- UBIAD1 (UbiA prenyltransferase domain containing 1): enables, ISS

Genes annotated directly: enables, IEA (8):
- PRDX1 (peroxiredoxin 1)
- PRDX4 (peroxiredoxin 4)
- CAT (catalase)
- FABP1 (fatty acid binding protein 1)
- PRDX3 (peroxiredoxin 3)
- TP53INP1 (tumor protein p53 inducible nuclear protein 1)
- APOA4 (apolipoprotein A4)
- PRDX6 (peroxiredoxin 6)

Further genes annotated to more specific terms (40):
CCS, CLIC2, CP, CYGB, DUOX1, EPX, GBE, GPX1, GPX2, GPX3, GPX4, GPX7, GPX8, GSR, GSTA3, GSTK1, GSTO2, HEPH, LPO, LTC4S, MB, MGST1, MGST2, MGST3, NXN,
PARK7, PCMTD2, PTGS1, PTGS2, PXDN, SELENOT, SESN2, SOD1, SOD2, SOD3, SRXN1, TPO, TXNRD1, TXNRD2, TXNRD3
